Organism: Homo sapiens
Source: Harmonizome dataset Klijn et al., Nat. Biotechnol., 2015 Cell Line Gene Expression Profiles
Set type: cell line
Association: gene-cell line associations by differential expression of gene across cell lines
Measurement: gene expression by RNA-seq

High expression (611):
PRKCZ, CLIC2, TNFRSF10C, AK1, NDUFS4, CTNNA1, GPX3, LETM2, SMIM15, ERBIN, XRCC4, C1orf116, NICOL1, F8, RRM2B, CENPK, PPTC7, IGFBP6, SLC39A4, PITPNM3, SGMS2, ARFIP1, LINC01547, GFM2, MBOAT2,
NDFIP1, MAPKAPK3, CA13, FCHO2, RAC1, RPL13AP20, PDLIM2, DGKA, PLIN3, TRMT2B, HNRNPH2, HCFC1R1, BDH2, ELMO3, TMEM80, NAMPT, PPL, CYSRT1, RHOF, PLAAT4, RPL36A-HNRNPH2, XKR9, HINT1, PROSER2, HERC6,
TNFSF9, RASA1, CISD2, SLC16A5, CLTB, NAT1, VPS29, ESYT2, AP3B1, STING1, C1GALT1C1, PITX1, TMED7-TICAM2, TMEM120B, TRIAP1, SKP1, VARS2, ARF3, LOC100130547, TNFSF13, PSCA, HMOX2, MGLL, KCNJ5-AS1, MCTS1,
PARP4, ADHFE1, IL20RB, PHAX, FBXL17, PRAG1, COMMD10, TMED7, FAXDC2, SH3GL1, ELOVL6, LOC100506411, SLC9B1, IDS, NGEF, GPAT3, ADIRF, ELOB, EMP1, NAPSA, FEM1C, TAPBPL, ADIRF-AS1, FGD6, AMZ1,
CAST, PPP2CB, HPSE, DSTNP2, TENT5B, AOX1, ZMAT2, ERAP1, ANKRA2, SNX24, HSBP1L1, SLC25A43, BAX, OSBPL7, TRIM22, PELO, MVP, ALOXE3, ALS2CL, USP38, PTTG1IP, NR3C1, MTUS1, TNFRSF6B, ABLIM3,
SNX12, FAS, TXNRD1, FBXL2, HSPA1B, SLC25A37, UGDH, FBXO4, BLOC1S1, HMOX1, B3GALT4, PFDN1, TM7SF3, DDX60L, HYAL1, TNFSF12-TNFSF13, RNF39, BLOC1S1-RDH5, FER, MROH6, OCIAD2, NUDT12, PXN-AS1, SUGCT, RPS27L,
GPX1, POLR2L, DHX29, LOC100506325, HSPA1A, TRIM23, NMB, TAF9, KRT7, TMOD3, ZNF395, ATP9B, LYSMD3, PJA1, PHLPP1, MIR3661, PAWR, CARD6, ACAD10, CTSO, ITPKC, ANXA3, TBC1D2, SGMS1, DHFR,
TRIM54, PPP2CA, IL15, ITGB2, MGST1, COQ2, PKD1L2, LOC100506499, PTAFR, SMC1B, TSPO, BICDL3P, PXN, ALDH3B1, SIRPB2, MAGT1, DNAH2, CATSPER1, EIF4H, RPH3AL, RTEL1-TNFRSF6B, TMC5, SUMO3, MKRN2OS, MSMO1,
CETN3, BMAL2, CSF1R, TXN, TRIM7, SEC24B, ALPK1, CDH4, COX7B, RAP2C, DNAH5, TKT, TRAFD1, TRADD, PHKB, PHACTR2, VWA5A, WDR44, AP3S1, SETD7, TMBIM6, NHERF2, KCP, RPL13P5, MSRA,
HMGN1, SLC25A46, SH2D4A, IRAG1, PINK1, PLAT, TMEM167A, TCEAL1, RPA3, CLOCK, CHM, PLCD3, SYTL1, ZNF702P, PPP1R14B, TMEM184C, FBXL13, VPS37B, KCTD9, NQO2, MRPS18C, ISCU, SHROOM3, SRD5A1, CCNB1,
COL17A1, TRNP1, TRIP10, LPAR5, SERPINB6, MRPS6, MSLN, GPX8, SNORC, RETSAT, VSIR, CLVS1, VILL, INSIG2, MST1R, NDUFA12, AGGF1, PGGT1B, LOC643770, LDHC, RBMS2, RHBDL2, PDXK, PRODH, TCN2,
NQO1, UQCRQ, CDS1, CCDC148, AMT, MTREX, TRIM16, ERAP2, MORF4L2-AS1, SLC41A2, GALNT12, NR1D1, HSD3B7, UBE2D3, CSNK1A1, COX7C, SH2D3A, SNX2, PROM2, SIPA1, ADAM9, TMEM161B, PLXDC1, EFHD2, GSAP,
MPRIP, CDK7, CDC42SE2, C11orf68, G6PD, SYT15, TMBIM4, GCLM, APOL3, NKX3-1, CLIC1, NSA2, CAPN2, HRH1, LY6K, LMO7, FCHSD1, TRIM16L, MED20, ATG9B, GIN1, MLKL, C2, ORMDL2, MYD88,
LOC100288181, PIP5KL1, REEP5, LDLR, LOC100129781, HDAC8, SMIM14, SRFBP1, MYH16, ADK, PLLP, DNAJB14, LAMTOR3, MUC4, CASP4, PIGY, VAMP7, NMU, PRSS23, TJP1, NDUFA2, PURA, NSDHL, PDCL3P4, MOCS2,
PNMA2, ACSL4, GALM, PSMB10, TSPAN31, IKBKB, CC2D2A, ARAP2, TP53TG1, RANBP9, IK, MEAK7, AP1S1, SMIM22, GSR, DEMA1, ELK3, FAAP20, LAP3, LOXL4, TM4SF19, PLS3, APOL6, FA2H, RAD50,
CAB39, GPD2, CES2, EPS8L2, GLRX, MYEOV, MDM2, GATB, BCL7B, TICAM2, KGD4, FUT2, SLC9A6, LY6G5C, METAP1, PGGHG, IKBKG, SH3RF1, SLC12A4, SUSD1, XIAP, TP53I3, MRPL51, GRAMD2B, ARHGAP27P1,
ADAP1, TEF, CARS2, MUC1, HLA-DMA, DIAPH1, DNAH12, NRGN, CD27-AS1, C6orf132, KCTD21, GPR108, LMTK3, APBB2, PALLD, FLJ32255, SLC49A3, COPZ1, STBD1, ASPH, CD27, CSF1, TMBIM1, SLC8B1, FAM167A,
IFI27L2, CALHM2, SYTL3, PBX4, TGFBI, AGAP2-AS1, TSPAN5, MIR762, MYL6, TM4SF19-DYNLT2B, DDX60, DTX2, LEPR, ITSN1, UBE2D2, RBM47, PROSER2-AS1, STAT6, ITM2B, ADCY9, KIAA0825, SAMD9, BATF2, PPP3CA, UBA7,
FAM47E-STBD1, SCFD2, PPP1CC, APLP2, STX10, PPP2R2A, MYO1G, RASGRF1, SORBS3, WWC1, RAB1B, AKR1C3, CLMB, SACK1E, EPHX1, VWA7, GLA, NUP37, CD68, SCOC, CD79A, ACOX3, ATP6V0E1, BAG3, ARRDC3,
PSMD10, MMAB, ACSL5, SCAMP1, UBE2B, GNA15, LOC100294362, YIF1B, NTN4, S100A2, DOCK5, PIGG, SLC75A1, LAMB3, PGK1, AACS, RAB11FIP1, MED18, MIEF2, BST2, RAD9B, BLVRB, CDC25C, BNIP3L, NUP50-DT,
SH3D19, SFN, ADH5, MIR4709, STAT4, MSH3, RASSF7, NDUFA1, FTL, SFXN3, ZNF185, MSN, CLIP1, DNAJC15, N4BP1, NUDT9, KLF2, ARPC1B, LRRC8A, NPEPPS, C19orf33, TNFRSF11A, SREK1, PDE4C, IL27RA,
ATP5ME, CIB1, PLPP1, LARP7, PDZD2, HIGD2A, IFI35, ABCA12, CERT1, LRBA, PRKAA1, EID3, MPP7, APOOL, FBXO38, TBCK, ATG12, ANO6, PABIR2, FAM13B, CCDC85B, ARMCX5-GPRASP2, PPP3CA-DT, UBA6-DT, TMEM164,
SH3BGRL3, LIMK1, DIAPH3, CYB5A, OCLN, SNX18, PPP1R12A, KCNE2, CSTB, UBN1, FHIP1A, MVK, PLRG1, HSPA6, ARPC3, IFIT3, SEL1L3, LMBRD2, MAP2K1, ZFYVE28, CTSS, IFI27, RAD17, PGRMC1, UMAD1,
MGAT4B, UBA6, ROM1, LGALS9, TRAK1, TNFRSF1A, OAS3, HKDC1, SPRING1, ZSCAN31, ZCCHC10, ATG16L1, CACNB1, BBS7, MRPL54, KRT80, LTA4H, MSRB1, ZDHHC9, BMP1, PHEX, ADGRG2, GAK, LAMA3, HHIPL2,
CCDC127, NPC2, CALCOCO1, EPS8L1, F3, GALNT18, SREK1IP1, KCNN4, RAB2A, ITGB7, CEP120

Low expression (949):
PPP2R5D, ZNF318, DAXX, ZBTB9, KATNA1, DLK2, SENP6, CNPY3, RIOK1, XPO5, NFYA, RNF8, LIG3, ASPSCR1, UBR2, KDM5C, MRPL2, TTC3, ZBTB24, ZNF133, TMEM151B, E2F3, XRN2, ZNF343, WHR1,
CDKAL1, ZNF451, TBCC, FKBPL, PHOSPHO2, CEP43, SLC60A2, TRIM27, KLHDC3, H2BC17, SCAF8, POLR1C, NOMO3, MAD2L1BP, TULP4, GCFC2, UBOX5, DTNBP1, RNF5P1, POLR3F, GUSBP4, RPS10-NUDT3, KDM1B, QRSL1, ZKSCAN3,
TBC1D10C, ZNF624, LYRM4, C19orf73, ACSBG2, ZSCAN21, MRPS18A, ZNF184, SNORD19, NOP56, NDUFAF5, MAN2A2, VCPKMT, ZSCAN2, NELFE, EIF2B4, SERAC1, ABCC10, ZNF322, PBX2, GLO1, HSP90AB3P, LSM14B, TBC1D22B, PTPRA,
STXBP5L, TMEM88, MFAP3L, NXT1, NUDT3, RWDD2A, SLC29A4, CMTR1, MAP3K7, WTAP, SRF, TMC2, USP45, BEND3, WDR88, TRMT6, SPRTN, NOTUM, LARP6, USPL1, SETD4, ARMC2, PPIL1, SMIM13, ZBTB37,
ESF1, CSNK2A1, EXOC2, COL9A3, RNF5, ATP7B, DOP1A, ALG11, STAB1, SNORA75, MPHOSPH10, PHIP, PHF10, MTO1, PGM3, SOCS7, UTP14C, ZCCHC3, CIB2, AKAP8L, MARCHF7, VPS16, TMEM201, RPN2, RAE1,
ZSCAN9, RBM38, DXO, EHMT2, SNORD46, TMEM230, HSP90AB1, MAPK14, PRPSAP1, AGPAT1, MTRF1L, IFT52, ZFAND3, CCT8, SPRN, MTG1, SLC17A7, RARS2, GZF1, CBFA2T2, QSOX2, PDCL3, HACL1, PRKRA, SRPK1,
AIRIM, CRNKL1, CHRNB2, UBOX5-AS1, TCFL5, MEI1, APMAP, IRX5, LOC100291105, BLTP3A, ZNF669, LATS1, SMPD2, ZUP1, SNORD110, ANGEL1, RSPH9, PAK1IP1, SKIC2, NANP, STK4, GATAD2B, SCARNA16, CUL7, TSLIG3B,
C6orf120, TBC1D20, CCZ1B, SNORD86, ZKSCAN4, EIF2B5, TARBP1, GUSBP2, PPT2-EGFL8, SNORD21, UBE2J1, SLC25A14, ZSCAN29, ADORA2A-AS1, TBCCD1, CDC5L, SLC17A5, TP53RK, ZSCAN26, MTOR, PPT2, SOD2, VIPAS39, SEC63, RPIA,
SNORA71A, NUP153, CYB5D1, CCNT2, ABT1, DUS1L, ASIP, AARS2, ZNF2, TTLL7, LOC100507547, SNORD35B, THSD1P1, ZNF691, ZNF235, MIR573, ZBTB12, HSF2, MIR497HG, ARID1B, ZSCAN5A, RPL7L1, GPALPP1, CHD1L, HACE1,
KRABD3, TUBB1, SLC5A6, GMEB1, MGC27345, ZNF337, CLCN5, CDC40, DNAJB7, GPATCH3, MARCKS, TCP1, PCGF6, USP16, AURKAP1, DDX31, PEX7, IMPDH1, NUFIP1, UBE2Q2, HOXB7, PRIM2, TDP2, EGFL8, GTF3C3,
FAM8A1, CEP57L1, NT5DC2, CCDC167, CSNK2A3, MEA1, SPEF1, CFAP61, MRPS26, RRP36, HDGFL3, BACC1, SDE2, NIT2, DLL3, NSFL1C, MIR1292, RPS10, BRSK2, MAP6D1, STK35, SLC25A33, FASTKD5, LOC100653247, OTUD3,
SNRPC, SS18L1, OLFM2, TTC13, ZSWIM8-AS1, LIN7B, YIPF3, HILPDA, TFB1M, TJAP1, PLCXD1, CYP1A1, TMEM177, RAPGEFL1, ZNF566, DPH2, UBAP2L, PCCB, ZNF211, RABGAP1, HSP90AB2P, KIFC1, ARRB2, UBE3D, THAP8,
RPSAP9, XYLB, MAN1B1, PPIL6, TM2D3, NDUFAF4, FBXO9, CDS2, ZNF565, ZBTB22, CCDC142, FBXO5, SHPRH, CEP78, DQX1, TMEM169, WASHC1, PREP, IPO13, BICRAL, ZNF493, ADISSP, RPF2, KLC4, CCNJ,
THADA, SNORD59B, KLHL10, TTC21B, ZKSCAN8, SHBG, LOC100129550, ZNF124, WASH3P, PIGU, GMPS, POMT2, KPNA5, RASA2, MTRES1, CEP68, PRPF3, ACTL6A, TEX19, CENPQ, SSR1, LDHB, MIR4641, SNORD57, MPV17L2,
ARNT, SNORD48, VPS36, TPMT, MEX3A, TEX2, SNORA51, TBCE, TSTD2, RPP40, RNGTT, TMEM217, ANKRD34A, GTPBP3, NRF1, MDN1, SNRPB2, MRS2, FABP3, USP39, LOC100130950, MFN1, RAB23, NDUFAF7, PIGH,
MROH8, SLC8A2, ENTPD1-AS1, XXYLT1, ZNF8, VPS72, ARMC8, CNNM3-DT, LEMD2, NUP43, DDX20, PIGZ, AHCTF1, DOP1B, H4C5, BAK1, LOC100506473, STARD7-AS1, ZFR2, FCER1G, AKIRIN2, ALDH18A1, LOC283588, MDM4, PIGP,
HDAC2, DVL3, RMND1, MCM8, RMP64, PPIL4, PNPT1, NKD2, LOC100507557, PSMC4, CASP8AP2, HNRNPA3P1, ZNF398, ANKRD16, FBXL4, MRPL19, CRTC2, KIAA1586, SNORD62B, PIAS4, HLCS, PHF3, MEIS1, CCSAP, ARID3A,
C15orf61, MIR3934, ICE2, AFG1L, TBR1, ENTREP3, LINC01128, TSTD3P, RWDD1, SNORA71C, CEP162, TSC22D1-AS1, E2F6, SNHG32, DPH3P1, RNASET2, ZNF333, CPSF4L, LNP1, POGZ, FAM86JP, UBIAD1, ILRUN, DCAF8, ACTR5,
SPAST, RBBP5, GK5, ZNF354A, ANKRD13B, STKLD1, GPC2, ZNF696, DHX35, ZNF543, JADE3, ZNF805, CHRD, PDRG1, HSPA12B, DDX1, SNORD102, PDS5B, IQCB1, SCARNA17, KAT7, ZDHHC18, TERT, SAYSD1, ECE2,
TM9SF4, NRXN2, WDPCP, SBK1, DCAF4, RAPGEF4, QTMAN, RBM28, RTN4IP1, AGER, ZNF446, CUL9, MYBPC3, LENG1, DRD4, MAP4K2, GTPBP2, ZNF74, ZNF292, PCMT1, NDST2, C1orf198, SUGT1, SLC66A1, RASL11B,
SNORD42A, CUTALP, HSPBAP1, LOC728743, LOC100507437, ZFP64, KLHL25, GPATCH2, PUS7, ELMO2, ZNF775, GTF2E1, HEATR1, SMIM26, TOB2P1, NBPF11, PROX2, GMCL1, SNHG11, RFLNB, LINC00852, ALG1L1P, ZNRD2-DT, PSMF1, TMEM268,
TRAPPC2, SNORD56, ORC3, KIZ, WEE1, C20orf96, MCRIP1, ZNF594, POGLUT1, PTP4A1, UBE2Q1, USP47, TASP1, SLC29A1, ZXDC, PRUNE1, FNBP4, ZNF786, ALS2, PPP3CB, SBF2, UQCC2, RPGR, IFT122, C6orf89,
CBLB, KLHL15, TADA1, RAPSN, SLX4IP, LOC100506634, SYNCRIP, SMIM8, ABHD12, CLN6, HNRNPA1P10, ADNP, PNISR, SNORD119, BTN2A1, SNORD14B, PRCC, USP6, OARD1, LRWD1, MMS22L, ENTPD7, SDHAF1, SPATA2, ACAD9,
AP5S1, FHIP1B, HCN2, DIRAS1, MBTD1, RWDD2B, ZNF439, MOCS3, TUBE1, MED12, ERMARD, SYNGAP1, ZNF749, HOXC6, TMEM81, TAF4, GINS1, UTP11, TMEM242, GCGR, NR4A3, SRSF6, KRIT1, ELP1, PARL,
LOC401010, DUSP22, LOC100130027, JPH4, MAP3K4, UBAC2, N4BP2L2-IT2, SMARCD1, POLR2I, POLR2A, URB2, SYP, TARS2, SLC7A1, ZNF81, DDRGK1, LIN37, MKKS, RNF166, CNPPD1, PIPSL, GTF2H4, TUBGCP4, CARD9, MIR600HG,
ERGIC3, SMC6, TMEM121B, FBXL22, NBPF12, GTF3C6, CCNC, LOC100505716, SNORD98, SNORA71B, ATRN, ZNF764, ZNF780B, RANBP2, RFC3, ZDHHC14, TBX19, MOGS, SLC38A12, PRG4, HBS1L, EAF2, CFAP126, SLC35G1, SPDYE3,
AAGAB, MED19, SESTD1, UBXN1, INTS3, BRAF, WDR91, EIF4A2, DOLK, ODF2, ADCK2, LINS1, FAM133B, FAM76A, ZBTB3, LSG1, MAFG-AS1, ENTPD1, MIR1909, LOXL3, AGO1, ZNF473, ZIC2, TNK2-AS1, LINC01560,
POLR2D, LYRM2, GTSE1-DT, ZNF496, JARID2, CYB5R2, PRDM15, PTCD3, LRRC28, STAT5B, CELF3, PGBD3, AANAT, SNX27, LRRC41, MIR3620, UFL1, PODXL2, SNORD44, VPS54, APOO, UACA, GRAMD4, SCAMP3, ZNF14,
CAD, ZNF684, GYG2, RBAK-RBAKDN, ANGEL2, ZNF433, FAM117B, TSPYL4, CRSP8P, ADAMTS13, DDHD1, KCNJ14, API5, JPH3, LINC01521, SNORD36B, GAPDHS, XPO1, SWT1, CKAP5, BCOR, FAM156A, ZSCAN16-AS1, LDB3, ATG4D,
LOC100287042, TSN, LOC644961, HMGN4, ILF2, SMAP1, PXYLP1, ZNRF3, LGALS4, DNMT3B, GINM1, RO60, NEU1, VASH1, LMLN, ZNF697, SUPT3H, SCIMP, HOXA3, IWS1, NT5DC1, FLJ45513, PHF12, FOXP4, ZSWIM8,
THBS2, CTPS1, AUNIP, ZNF844, EMILIN1, MORC2-AS1, USP3-AS1, GMDS, CNBD2, CNNM2, POLRMT, SLC43A2, ABHD17B, KIF27, RCN2, LINC00339, CCDC162P, RSPO1, MIR621, PLCG1, PUS10, ZNF70, FARS2, LOC100131691, CAPN7,
KCTD20, LIN52, NBPF8, SNORD52, SNORA63, TRIT1, PNLDC1, MTR, SLC3A1, CCDC39, VPS45, SMG9, HOXA-AS3, NAA30, LTN1, CASP9, SNORD18B, PACC1, PHF20, QRICH2, ARHGEF25, ZNF200, ITPA, MAVS, HARBI1,
CRY2, UTP18, PDE6B, ATAD2B, ATXN7L2, PHF7, VPS37C, ZBTB45, ZBTB26, ILKAP, PTPDC1, POLR1A, AGTPBP1, GLTPD2, P2RY11, LOC729088, SEMA6C, CEP131, GMEB2, CCT3, ZNF142, DNAJC27, C17orf75, AKAP19, ZNF189,
UBE2Q2P1, AAR2, FRA10AC1, LYSMD4, ZNF440, SNORA62, ADORA2A, DPH7, RCBTB1, MAK, TLK2, RBM6, ING5, MSS51, C20orf144, YTHDF1, ZNF174, SNORD45A, RALGAPB, SPAG5-AS1, LACTB, ZNF564, CLDN20, DPF2, KTN1-AS1,
C19orf47, SNORD12, ATP2A3, WDR62, NCOA6, ADO, SNORD1A, MLLT11, FANCB, ARID5A, LOC728752, PCGF1, TMEM170B, SNORA29, SNORD17, SERPINF1, FBXO10, FLJ38717, LOC100506472, GNL2, TTC14, ZRSR2, ZBTB25, CASC3, BRPF3,
EFCAB13, TTLL4, RMND5B, CLIP3, CRNDE, HSD17B10, BCKDHB, MIR1825, ZNF777, OVOL3, ERCC6, CUTA, SMU1, MIR4723, IRGQ, PTPRN, DZANK1, ZNF326, OCLM, ZKSCAN8P1, SNRNP200, SNORD94, RALGAPA1, TMEM260, USP13,
PANK2, LTB4R, TTLL1, RSPH4A, TUBD1, PELP1, MRPL18, GPCPD1, CRLS1, BRCA2, ZFAT-AS1, TAS2R5, SP4, SNORD36A, RBM48, STIMATE, B3GALNT2, PTGDR2, SHLD1, FOXD2-AS1, SNORD16, MIR1226, BACH1, FAM78A, FAM161A,
COLEC11, PRPF6, LOC100507460, AHI1, EBF4, KCNQ1OT1, COL2A1, MIR4647, ENTPD6, SIN3A, GEMIN8P4, SKIC8, STK11IP, BRPF1, SFT2D3, EXOSC10, PSMC1, SLC12A2, TTI1, FAHD2B, FAM135A, NRSN2-AS1, NCBP2, CCDC150

Gene list: HCC1493
cell line derived from breast (Klijn et al., Nat. Biotechnol., 2015)
